spindle assembly defective early emb WBPhenotype:0000628
Caenorhabditis elegans, WormEnrichr library RNAi Phenotypes WormBase 2018

Set type: genes associated with a phenotype

Genes (27):
- lmn-1 (Lamin-1)
- dnj-12 (DNaJ domain (prokaryotic heat shock protein))
- tpxl-1 (TPX2 domain-containing protein)
- tba-1 (Tubulin alpha chain)
- sas-6 (Spindle assembly abnormal protein 6)
- tba-4 (Tubulin alpha chain)
- pfd-3 (putative prefoldin subunit 3)
- tba-2 (Tubulin alpha-2 chain)
- epg-2 (Ectopic P granules protein 2)
- mec-12 (Detyrosinated tubulin alpha-3 chain)
- mdf-2 (HORMA domain-containing protein;Mitotic spindle assembly checkpoint protein MAD2A)
- air-1 (Aurora kinase)
- spd-5 (Spindle-defective protein 5)
- gip-1 (Gamma tubulin complex component protein N-terminal domain-containing protein;Gamma-tubulin complex component)
- tbg-1 (Tubulin gamma chain)
- pck-2 (Phosphoenolpyruvate carboxykinase)
- Y41E3.13 (DUF7747 domain-containing protein)
- dhc-1 (Dynein heavy chain, cytoplasmic)
- sas-4 (Spindle assembly abnormal protein 4)
- sas-5 (Spindle assembly abnormal protein 5)
- sur-6 (Serine/threonine-protein phosphatase 2A regulatory subunit sur-6)
- spd-2 (Spindle-defective protein 2)
- F10E9.11 (rRNA-processing protein FYV7)
- zyg-1 (putative serine/threonine-protein kinase zyg-1)
- zyg-9 (Zygote defective protein 9)
- ran-3 (Regulator of chromosome condensation)
- ran-1 (GTP-binding nuclear protein ran-1)
